Kinase: NUAK2 (NUAK family kinase 2)
Organism: Homo sapiens
Source: PTMsigDB
Category: kinase substrate sites from in vitro kinase-to-phosphosite screens

Substrates and sites (72):
- ACTR1A (actin related protein 1A): S18
- ALDOC (aldolase, fructose-bisphosphate C): S36
- APEH (acylaminoacyl-peptide hydrolase): S187
- ARFGAP3 (ARF GTPase activating protein 3): S323
- ARHGAP21 (Rho GTPase activating protein 21): S474
- ARK2N (arkadia (RNF111) N-terminal like PKA signaling regulator 2N): S66; S67
- ATXN3 (ataxin 3): S260
- BOD1L1 (biorientation of chromosomes in cell division 1 like 1): S2907
- CAMKK2 (calcium/calmodulin dependent protein kinase kinase 2): S125; S129; S114
- CAMSAP2 (calmodulin regulated spectrin associated protein family member 2): S437
- CAT (catalase): S515; S517
- CDCA3 (cell division cycle associated 3): S94
- CLASP1 (cytoplasmic linker associated protein 1): S545
- CLIP1 (CAP-Gly domain containing linker protein 1): S195
- CNOT12 (CCR4-NOT transcription complex subunit 12): S437
- CTNNA1 (catenin alpha 1): S668
- DOCK7 (dedicator of cytokinesis 7): S1392
- EIF2S3 (eukaryotic translation initiation factor 2 subunit gamma): S16; T21
- EIF5 (eukaryotic translation initiation factor 5): S10
- ESF1 (ESF1 nucleolar pre-rRNA processing protein): S77
- EVI5 (ecotropic viral integration site 5): S689
- FAM120A (family with sequence similarity 120 member A): S417
- FUS (FUS DNA/RNA binding protein): S359; S366
- GAPDH (glyceraldehyde-3-phosphate dehydrogenase): S148; T153
- GPS1 (G protein pathway suppressor 1): S479
- HNRNPH1 (heterogeneous nuclear ribonucleoprotein H1): S23
- HSP90B1 (heat shock protein 90 beta family member 1): T171
- KDM3B (lysine demethylase 3B): S766
- LAP3 (leucine aminopeptidase 3): S163
- LARP1 (La ribonucleoprotein 1, translational regulator): T670
- LATS1 (large tumor suppressor kinase 1): S464
- LMO7 (LIM domain 7): S372
- MAP7D1 (MAP7 domain containing 1): S329
- MARK2 (microtubule affinity regulating kinase 2): S390
- MPZL1 (myelin protein zero like 1): S136
- MSN (moesin): T465
- MTCL1 (microtubule crosslinking factor 1): S1385
- MYH10 (myosin heavy chain 10): S1939
- MYH9 (myosin heavy chain 9): S1304
- MYO18A (myosin XVIIIA): S72
- NAMPT (nicotinamide phosphoribosyltransferase): S472
- NCAPD2 (non-SMC condensin I complex subunit D2): S1333
- NKRF (NFKB repressing factor): S618
- NSFL1C (NSFL1 cofactor): T73
- NUAK2 (NUAK family kinase 2): S430
- PAWR (pro-apoptotic WT1 regulator): S259
- PDIA4 (protein disulfide isomerase family A member 4): S470
- PDLIM5 (PDZ and LIM domain 5): S259
- PDXDC1 (pyridoxal dependent decarboxylase domain containing 1): S631
- PHGDH (phosphoglycerate dehydrogenase): S14
- PLEKHA5 (pleckstrin homology domain containing A5): S302
- PPP1R12A (protein phosphatase 1 regulatory subunit 12A): S445
- PPP2R5A (protein phosphatase 2 regulatory subunit B'alpha): S472
- PSMG1 (proteasome assembly chaperone 1): S159
- RAB11FIP1 (RAB11 family interacting protein 1): S500
- RACGAP1 (Rac GTPase activating protein 1): S257
- RBM14 (RNA binding motif protein 14): S520
- RBM7 (RNA binding motif protein 7): S136
- RBMX (RNA binding motif protein X-linked): S319
- RPL12 (ribosomal protein L12): S76
- RPLP2 (ribosomal protein lateral stalk subunit P2): S17
- RPS11 (ribosomal protein S11): T15
- SEC13 (SEC13 homolog, nuclear pore and COPII component): S184
- SERBP1 (SERPINE1 mRNA binding protein 1): S205
- SHTN1 (shootin 1): S502
- STIM1 (stromal interaction molecule 1): S521
- TBC1D5 (TBC1 domain family member 5): S541
- TPD52L2 (TPD52 like 2): S21
- UBXN7 (UBX domain protein 7): S280
- USP8 (ubiquitin specific peptidase 8): S716
- VCL (vinculin): S1002
- ZNF24 (zinc finger protein 24): S345
